Organism: Homo sapiens
Source: Harmonizome dataset NURSA Protein-Protein Interactions
Set type: interacting protein
Association: protein-protein associations by co-occurrence of proteins in complexes recovered using IP-MS
Measurement: protein complex by immuno-precipitation followed by mass spectrometry

Genes (1):
STK3

Gene list: STK4
serine/threonine kinase 4. The protein encoded by this gene is a cytoplasmic kinase that is structurally similar to the yeast Ste20p kinase, which acts upstream of the stress-induced mitogen-activated protein kinase cascade. The encoded protein can phosphorylate myelin basic protein and undergoes autophosphorylation. A caspase-cleaved fragment of the encoded protein has been shown to be capable of phosphorylating histone H2B. The particular phosphorylation catalyzed by this protein has been correlated with apoptosis, and it's possible that this protein induces the chromatin condensation observed in this process. [provided by RefSeq, Jul 2008] (NCBI Entrez Gene Database, 6789)
Link: http://www.ncbi.nlm.nih.gov/gene/6789
